Organism: Homo sapiens
Source: ScType database
Tissue: Hippocampus

Expressed markers (27):
- CACNG4 (calcium voltage-gated channel auxiliary subunit gamma 4)
- CSPG4 (chondroitin sulfate proteoglycan 4)
- SHC4 (SHC adaptor protein 4)
- STK32A (serine/threonine kinase 32A)
- MEGF11 (multiple EGF like domains 11)
- ITGA9 (integrin subunit alpha 9)
- PPFIBP1 (PPFIB scaffold protein 1)
- C1QL1 (complement C1q like 1)
- CAR8
- TMEM163 (transmembrane protein 163)
- KCNH8 (potassium voltage-gated channel subfamily H member 8)
- ABTB2 (ankyrin repeat and BTB domain containing 2)
- ARHGAP24 (Rho GTPase activating protein 24)
- EMID1 (EMI domain containing 1)
- RLBP1 (retinaldehyde binding protein 1)
- B3GAT2 (beta-1,3-glucuronyltransferase 2)
- SH3BP4 (SH3 domain binding protein 4)
- CALCRL (calcitonin receptor like receptor)
- NEU4 (neuraminidase 4)
- SEMA3D (semaphorin 3D)
- LHFPL3 (LHFPL tetraspan subfamily member 3)
- GM4876
- AFAP1L2 (actin filament associated protein 1 like 2)
- PDGFRA (platelet derived growth factor receptor alpha)
- PRKCQ (protein kinase C theta)
- SEMA5B (semaphorin 5B)
- NTN1 (netrin 1)

Cell type: Polydendrocytes, Hippocampus
